# Triphalangeal thumb

Organism: Homo sapiens
Source: Enrichr library DisGeNET
Set type: genes associated with a disease
Resource: https://www.disgenet.org

Genes (21):
RPL11, SUFU, TIPARP, RPS19, LMBR1, KIF7, TP63, DACT1, RPL15, SHFM3, HOXA13, GLI3, SF3B4, TBX5, SHH, SALL4, HOXD13, GCH1, TOP1, PARP1, SALL1
